Generalized Epilepsy With Febrile Seizures Plus
Homo sapiens, Harmonizome dataset DisGeNET Gene-Disease Associations

An idiopathic generalized epilepsy that is characterized by febrile seizures often with accessory afebrile generalized tonic-clonic seizures with childhood onset. (Human Disease Ontology, DOID_0060170)

Link: https://www.disgenet.org/browser/0/1/0/C3502809
Set type: disease
Association: gene-disease associations curated from genetic association studies
Measurement: genetic association by data aggregation from genome-wide association and other genetic association studies

Genes (13):
- ADGRV1 (adhesion G protein-coupled receptor V1)
- ADRA1D (adrenoceptor alpha 1D)
- GABRD (gamma-aminobutyric acid type A receptor subunit delta)
- GABRG2 (gamma-aminobutyric acid type A receptor subunit gamma2)
- HCN1 (hyperpolarization activated cyclic nucleotide gated potassium channel 1)
- KCNA1 (potassium voltage-gated channel subfamily A member 1)
- KCNQ3 (potassium voltage-gated channel subfamily Q member 3)
- PRRT2 (proline rich transmembrane protein 2)
- SCN1A (sodium voltage-gated channel alpha subunit 1)
- SCN1B (sodium voltage-gated channel beta subunit 1)
- SCN2A (sodium voltage-gated channel alpha subunit 2)
- SCN9A (sodium voltage-gated channel alpha subunit 9)
- STX1B (syntaxin 1B)
